Gene-disease associations from all sources, text mining included, DisGeNET
Organism: Homo sapiens
Each line gives the genes, then the name.

UROD -> Porphyria Cutanea Tarda, Type I
HMBS -> Porphyria, Acute Intermittent, Nonerythroid Variant
HFE, PPOX -> Porphyria, South African type
HMBS -> Porphyric polyneuropathy
HFE, PPOX -> Porphyruria
GNA11, GNAQ, IKBKG -> Port-wine stain with oculocutaneous melanosis
PPP1R16B, SUGP1, PNPLA3, CD274 -> Portal cirrhosis
EVL -> Portal hypertensive enteropathy
GGTLC1, LOC102724197 -> Portal vein obstruction
ALB, PVR -> Portal vein stenosis
CSF3, TTPA -> Position Sense Disorders
ATAD3A, FA2H, KANSL1 -> Positional foot deformity
FTCD -> Positive ferric chloride test
LRP2, SGCE, MCF2L -> Positive myoclonus
ADAM17 -> Post embolisation syndrome
CALR, MPL, PRB1 -> Post essential thrombocythaemia myelofibrosis
F3 -> Post lumbar puncture syndrome
JAK2, CHIT1, CD274, ASXL1 -> Post polycythaemia vera myelofibrosis
NOTCH1, C20orf181 -> Post stroke seizure
ATP8B1 -> Post surgical diarrhea
ACE, REN, RN7SL263P -> Post transplant erythrocytosis
CSF2, LAMC2 -> Post-Dural Puncture Headaches
CSF2, LAMC2 -> Post-Lumbar Puncture Headache
BDNF -> Post-Traumatic Vegetative State
CRP, ENO2, IL17A, IL23R -> Post-Treatment Lyme Disease Syndrome
SERPIND1 -> Post-angioplasty coronary artery restenosis
SERPINA5 -> Post-cardiac injury syndrome
IFNG, FOXP3 -> Post-inflammatory hyperpigmentation in lichen planus
CXCL8 -> Post-laminectomy syndrome
HLA-DRB1, TNF, RBM45 -> Post-streptococcal reactive arthritis
PTH, PTRH1 -> Post-surgical hypoparathyroidism
IL17D, IL27 -> Post-transplant neoplasia
COL4A1, COL4A2 -> Post-traumatic Porencephaly
ENPEP -> Post-traumatic hypopituitarism
HLA-A -> Post-tuberculous reactive arthritis
TFAP2A -> Postauricular fistula
GNAI3, DEAF1 -> Postauricular skin tag
HNRNPK, NEK1, DDX59 -> Postaxial polysyndactyly of foot
EDN1, ROCK1, ROCK2 -> Postcapillary pulmonary hypertension
F7, PLAT, PLAU, SLC23A1, UBIAD1 -> Posterior Fossa Hemorrhage
